aspartate carbamoyltransferase activity
Candida tropicalis MYA-3404, Gene Ontology annotations

Catalysis of the reaction: L-aspartate + carbamoyl phosphate = N-carbamoyl-L-aspartate + H+ + phosphate.

Identifier: GO:0004070
Parent terms: is a carboxyl- or carbamoyltransferase activity
Aspect: molecular function
Evidence codes: IEA electronic annotation

Genes annotated directly (1):
- URA2 (bifunctional carbamoylphosphate synthetase/aspartate transcarbamylase): enables, IEA
